hepatic angiomyolipoma
Xenopus tropicalis, Alliance of Genome Resources disease annotations

Identifier: DOID:3317
Parent terms: is a angiomyolipoma; is a liver benign neoplasm
Evidence codes: IEA electronic annotation

Associated genes (1):
- tsc2 (TSC complex subunit 2): implicated via orthology, IEA based on TSC2 (Hsa), Tsc2 (Rno)
